Gene set: cul2
Organism: Homo sapiens
Source: Harmonizome dataset GeneRIF Biological Term Annotations
Set type: biological term
Association: gene-biological term associations from literature-supported statements describing functions of genes
Measurement: association by literature curation
cullin 2.  (NCBI Entrez Gene Database, 8453)

Genes (9):
COMMD1 CUL2 UBXN7 RELA HIF1A DCUN1D1 CSNK1G1 NEDD8 MED8
